GO0002903 negative regulation of b cell apoptotic process
Homo sapiens, miEAA, miRWalk GO mature

microRNAs (27):
hsa-let-7b-5p, hsa-let-7e-5p, hsa-miR-1-3p, hsa-miR-124-3p, hsa-miR-125b-5p, hsa-miR-127-3p, hsa-miR-145-5p, hsa-miR-148a-3p, hsa-miR-149-5p, hsa-miR-155-5p, hsa-miR-16-5p, hsa-miR-17-5p, hsa-miR-181c-5p, hsa-miR-204-5p, hsa-miR-21-5p, hsa-miR-24-3p, hsa-miR-30b-5p, hsa-miR-335-5p, hsa-miR-339-5p, hsa-miR-33a-5p, hsa-miR-374b-5p, hsa-miR-484, hsa-miR-615-3p, hsa-miR-7-5p, hsa-miR-9-5p,
hsa-miR-92a-3p, hsa-miR-98-5p
